Organism: Homo sapiens
Source: MSigDB 2026.2.Hs, GO biological process

Members (7):
- PEX13 (peroxisomal biogenesis factor 13)
- HACL2 (2-hydroxyacyl-CoA lyase 2)
- HACL1 (2-hydroxyacyl-CoA lyase 1)
- HAO1 (hydroxyacid oxidase 1)
- SLC25A17 (solute carrier family 25 member 17)
- SLC27A2 (solute carrier family 27 member 2)
- PHYH (phytanoyl-CoA 2-hydroxylase)

Gene list: GOBP_FATTY_ACID_ALPHA_OXIDATION
fatty acid alpha-oxidation
Exact source: GO:0001561
